PD119176
Homo sapiens, Probes & Drugs

Targets (8):
- FBXO3 (F-box protein 3): biochemical pActivity 4.9
- RORC (RAR related orphan receptor C): biochemical pActivity 6.1
- SLC40A1 (solute carrier family 40 member 1): cellular pActivity 5.17
- NFKBIA (NFKB inhibitor alpha): cellular pActivity 5.2
- KMT2A (lysine methyltransferase 2A): biochemical pActivity 4.75
- FTL (ferritin light chain): biochemical pActivity 4.3
- MEN1 (menin 1): biochemical pActivity 4.75
- RELA (RELA proto-oncogene, NF-kB subunit): cellular pActivity 5.96
